# rnf-1

Organism: Caenorhabditis elegans
Source: WormEnrichr library PPI Hubs BioGRID 2018
Set type: interaction partners of the named gene

Genes (14):
ndus-8, F31E3.2, ces-1, rpl-28, slfl-5, ctnb-1, gad-1, klc-2, mig-5, gei-4, rpl-36, gip-1, T07D4.2, utp-14
